Organism: Homo sapiens
Source: Probes & Drugs

Targets (6):
- CYP2C19 (cytochrome P450 family 2 subfamily C member 19): biochemical pActivity 4.8
- CYP3A4 (cytochrome P450 family 3 subfamily A member 4): biochemical pActivity 5.65
- TSHR (thyroid stimulating hormone receptor): biochemical pActivity 5.3
- CYP2C9 (cytochrome P450 family 2 subfamily C member 9): biochemical pActivity 4.4
- ALDH1A1 (aldehyde dehydrogenase 1 family member A1): biochemical pActivity 4.4
- FTL (ferritin light chain): biochemical pActivity 4.55

Compound: PD230267
